Phenotype: Fused teeth
Species: Homo sapiens
Database: Human Phenotype Ontology gene annotations
Description: The union of two separately developing tooth germs typically leading to one less tooth than normal in the affected dental arch.
Identifier: HP:0011090
Synonyms: Fusion of teeth; Joined teeth
Parent terms: is a Double tooth

Genes with this phenotype in their diseases (5):
- BCOR (BCL6 corepressor): Oculofaciocardiodental syndrome (ORPHA:2712, frequent); microphthalmia, syndromic 2 (OMIM:300166)
- MED12 (mediator complex subunit 12): FG syndrome type 1 (ORPHA:93932, frequent)
- RNU5B-1 (RNA, U5B small nuclear 1): neurodevelopmental disorder with seizures and joint laxity (OMIM:621302, 1/10)
- SLC35A2 (solute carrier family 35 member A2): SLC35A2-congenital disorder of glycosylation (OMIM:300896, 1/3)
- WDR35 (WD repeat domain 35): short-rib thoracic dysplasia 7 with or without polydactyly (OMIM:614091); cranioectodermal dysplasia 2 (OMIM:613610, 2/2)
